Disease: Delpire-McNeill syndrome
Species: Homo sapiens
Database: GenCC gene-disease validity submissions
Identifier: MONDO:0033667

Genes (1):
- SLC12A2 (solute carrier family 12 member 2): strong (autosomal dominant, Labcorp Genetics (formerly Invitae)) PMID:26537360 PMID:32658972; strong (autosomal dominant, PanelApp Australia) PMID:27900370 PMID:28135719; supportive (autosomal dominant, Orphanet) PMID:32658972
